# intracellular triglyceride homeostasis

Organism: Xenopus tropicalis
Source: Gene Ontology annotations
Aspect: biological process
Evidence codes: IEA electronic annotation

A homeostatic process involved in the maintenance of a steady state level of triglyceride within a cell.

Genes annotated directly (1):
- ldah (lipid droplet associated hydrolase): acts upstream of or within, IEA

Identifier: GO:0035356
Synonyms: cellular triglyceride homeostasis
Parent terms: is a intracellular chemical homeostasis; is a triglyceride homeostasis
